# gga-miR-6607-5p

Organism: Gallus gallus
Source: miRDB v6.0
Method: targets predicted by MirTarget, scored from 50 to 100; a score above 80 is most likely real

Predicted targets, score 80 to 90 (27):
CCDC166 CYBRD1 CZIB DMD DPP10 ECT2 EOGT ERN2 GK2 GRIA1 GRK5 LRRC40 LRRC49 M1AP MRPL37 NBEA OTUD1 PAPLN PARD3 PIK3R1 PLCG2 RIC1 SPIA3 STX1A SYCN
UBE2G2 XKR6

Predicted targets, score 90 to 100 (3):
- PAX5 (paired box 5)
- RAP1B (RAP1B, member of RAS oncogene family)
- ABCB5 (ATP binding cassette subfamily B member 5)

Transcript models since retired from RefSeq, score 80 or more (8):
XM_004937311 XM_015277523 XM_015277530 XM_015280140 XM_015281859 XM_015291708 XM_015293130 XM_414166
